PIK3R1-related immunodeficiency and SHORT syndrome
Homo sapiens, GenCC gene-disease validity submissions

Identifier: MONDO:1060136

Genes (1):
- PIK3R1 (phosphoinositide-3-kinase regulatory subunit 1): definitive (autosomal dominant, ClinGen) PMID:9113989 PMID:11062485; strong (autosomal dominant, PanelApp Australia) PMID:23810378 PMID:23810379
